Organism: Homo sapiens
Source: Human Phenotype Ontology gene annotations

Genes with this phenotype in their diseases (10):
- ANAPC1 (anaphase promoting complex subunit 1): Rothmund-Thomson syndrome type 1 (ORPHA:221008, occasional)
- EXT1 (exostosin glycosyltransferase 1): Multiple osteochondromas (ORPHA:321, very rare)
- EXT2 (exostosin glycosyltransferase 2): Multiple osteochondromas (ORPHA:321, very rare)
- FGF23 (fibroblast growth factor 23): Autosomal dominant hypophosphatemic rickets (ORPHA:89937, occasional)
- GALT (galactose-1-phosphate uridylyltransferase): Classic galactosemia (ORPHA:79239, occasional)
- GNAS (GNAS complex locus): McCune-Albright syndrome (ORPHA:562, occasional)
- MOGS (mannosyl-oligosaccharide glucosidase): MOGS-CDG (ORPHA:79330, occasional)
- PFN1 (profilin 1): Paget disease of bone 7 (OMIM:621600, 3/10)
- SLC2A2 (solute carrier family 2 member 2): Fanconi-Bickel syndrome (ORPHA:2088, occasional)
- UBA1 (ubiquitin like modifier activating enzyme 1): Infantile-onset X-linked spinal muscular atrophy (ORPHA:1145, frequent)

Further genes annotated to more specific terms (16):
- XYLT2 (xylosyltransferase 2)
- CLCN7 (Cl-/H+ antiporter 7)
- TCIRG1 (T cell immune regulator 1, ATPase H+ transporting V0 subunit a3)
- TRPV6 (transient receptor potential cation channel subfamily V member 6)
- BICD2 (BICD cargo adaptor 2)
- MTAP (methylthioadenosine phosphorylase)
- RBSN (rabenosyn, RAB effector)
- NSD1 (nuclear receptor binding SET domain protein 1)
- TAPT1 (transmembrane anterior posterior transformation 1)
- TNFRSF11A (TNF receptor superfamily member 11a)
- ATL3 (atlastin GTPase 3)
- SLC13A1 (solute carrier family 13 member 1)
- LEMD2 (LEM domain nuclear envelope protein 2)
- SQSTM1 (sequestosome 1)
- TBCD (tubulin folding cofactor D)
- LBR (lamin B receptor)

Phenotype: Bone fracture
A partial or complete breakage of the continuity of a bone.
Identifier: HP:0020110
Parent terms: is a Abnormal skeletal morphology
Child terms with annotated genes: Fractured forearm bone (2); Fractured hand bones (1); Long-bone fracture (13); Metatarsal fracture (1); Fractured vertebra (1)
